# UDP-N-acetylglucosamine transmembrane transport

Organism: Homo sapiens
Source: miEAA, miRPathDB GO Biological process mature

microRNAs (1):
- hsa-miR-744-5p
